Organism: Rattus norvegicus
Source: Rat Genome Database disease ontology annotations
Evidence codes: ISO sequence orthology

Genes annotated directly (1):
- Smarcc2 (SWI/SNF related BAF chromatin remodeling complex subunit C2): ISO from OMIM; ISO from ClinVar PMID:25590979

Disease: Coffin-Siris syndrome 8
A Coffin-Siris syndrome characterized by variable degrees of impaired intellectual development including speech impairment, hypotonia, feeding difficulties, and behavioral abnormalities and variable occurence of other dysmophic features that has material basis in heterozygous mutation in the SMARCC2 gene on chromosome 12q13.
Identifier: DOID:0112367
Synonyms: CSS8; SMARCC2-RELATED BAFOPATHY; SMARCC2-RELATED CONDITION
Parent terms: is a Coffin-Siris syndrome
